GO term: negative regulation of release of cytochrome c from mitochondria
Species: Homo sapiens
Database: Gene Ontology annotations
Description: Any process that decreases the rate, frequency or extent of release of cytochrome c from mitochondria, the process in which cytochrome c is enabled to move from the mitochondrial intermembrane space into the cytosol, which is an early step in apoptosis and leads to caspase activation.
Identifier: GO:0090201
Parent terms: is a negative regulation of organelle organization; is a regulation of release of cytochrome c from mitochondria; is a negative regulation of apoptotic signaling pathway
Regulates: negatively regulates release of cytochrome c from mitochondria
Aspect: biological process
Evidence codes: IBA biological aspect of ancestor; IC inferred by curator; IDA direct assay; IEA electronic annotation; IMP mutant phenotype; ISS sequence or structural similarity; TAS traceable author statement

Genes annotated directly (18):
- AKT1 (AKT serine/threonine kinase 1): involved in, ISS; IEA
- BAK1 (BCL2 antagonist/killer 1): involved in, IDA PMID:15901672
- BCL2L1 (BCL2 like 1): involved in, IDA PMID:15901672; IC PMID:21041309; IDA PMID:9393856
- CLU (clusterin): involved in, TAS PMID:21803450
- FXN (frataxin): involved in, IMP PMID:16608849
- GHITM (growth hormone inducible transmembrane protein): involved in, IMP PMID:18417609
- GPX1 (glutathione peroxidase 1): involved in, IMP PMID:12221075
- HGF (hepatocyte growth factor): involved in, IDA PMID:20655899
- IFI6 (interferon alpha inducible protein 6): involved in, IMP PMID:15685448
- IGF1 (insulin like growth factor 1): involved in, ISS; IEA
- NOL3 (nucleolar protein 3): involved in, IDA PMID:15004034; IBA
- OPA1 (OPA1 mitochondrial dynamin like GTPase): involved in, IMP PMID:21149567; IEA
- PARL (presenilin associated rhomboid like): involved in, IEA
- PPIF (peptidylprolyl isomerase F): involved in, IDA PMID:19228691
- PRELID1 (PRELI domain containing 1): involved in, IDA PMID:23931759
- PRKN (parkin RBR E3 ubiquitin protein ligase): involved in, IDA PMID:19880420; IDA PMID:23453807
- PSMD10 (proteasome 26S subunit, non-ATPase 10): involved in, IMP PMID:19729910
- TRIAP1 (TP53 regulated inhibitor of apoptosis 1): involved in, IMP PMID:23931759

Complexes and other annotated entities (2):
- BAK1-Bcl-X complex: involved in, IDA PMID:15901672
- BCL-XL complex: involved in, IDA PMID:9393856
